Organism: Caenorhabditis elegans
Source: WormEnrichr library Coexpression Predicted GO Cellular Component 2018
Set type: genes predicted for the term from their co-expression with genes already linked to it

Genes (38):
apc-1, cdk-1, ctf-4, drsh-1, dsb-2, dscc-1, eri-1, F40F8.11, gld-3, gon-4, him-1, him-17, hira-1, hsr-9, icp-1, isw-1, lex-1, mcm-3, mcm-4, nasp-2, nop-1, npp-10, orc-5, plk-1, pold-1,
rcor-1, rpb-3, scc-1, sin-3, smc-4, smc-5, smc-6, spd-2, spd-5, tim-1, wee-1.3, ythc-2, zen-4

Set: nuclear chromosome, telomeric region (GO:0000784)
